# PD139603

Organism: Homo sapiens
Source: Probes & Drugs

Targets (4):
- TGM1 (transglutaminase 1): biochemical pActivity 5.14
- TGM2 (transglutaminase 2): biochemical pActivity 7.7
- TGM3 (transglutaminase 3): covalent
- F13A1 (coagulation factor XIII A chain): covalent; biochemical pActivity 6.55
